Organism: Homo sapiens
Source: miEAA, miRWalk GO mature

microRNAs (31):
- hsa-let-7b-5p
- hsa-miR-1-3p
- hsa-miR-122-5p
- hsa-miR-1227-3p
- hsa-miR-130b-3p
- hsa-miR-155-5p
- hsa-miR-16-5p
- hsa-miR-17-5p
- hsa-miR-185-5p
- hsa-miR-206
- hsa-miR-20a-5p
- hsa-miR-223-3p
- hsa-miR-23b-3p
- hsa-miR-26b-5p
- hsa-miR-29b-3p
- hsa-miR-3200-3p
- hsa-miR-320a-3p
- hsa-miR-331-3p
- hsa-miR-335-5p
- hsa-miR-33a-5p
- hsa-miR-342-3p
- hsa-miR-374b-5p
- hsa-miR-378a-3p
- hsa-miR-484
- hsa-miR-615-3p
- hsa-miR-7-5p
- hsa-miR-92a-1-5p
- hsa-miR-92a-3p
- hsa-miR-92b-3p
- hsa-miR-93-5p
- hsa-miR-98-5p

microRNA set: GO0005771 multivesicular body
